Organism: Drosophila melanogaster
Source: UniBind robust binding sites
Method: ChIP-seq peaks with a well-placed motif match, within 500 bases of a transcription start site

Genes with a site, most supported first (641):
Pus10, ND-15, CG3436, spen, lncRNA:CR44222, CG17078, Stip1, asRNA:CR45366, Gsc, CG17660, mRpL48, CG15382, Rab5, Axud1, CG43750, dpp, Elba2, Pgk, Bacc, daw, toc, Mad, Reph, lncRNA:CR44983, INE-1{}4982,
Naprt, CG3702, tutl, lncRNA:CR45363, HP6, Elba1, lncRNA:CR45297, Cf2, CG3008, CG15625, Rtnl1, H15, DIP-eta, lncRNA:CR44819, chic, slam, CG11050, homer, Hrb27C, uif, milt, Ndae1, CG14535, CG42763, CG43394,
Btk, strat, CG13384, Acer, CG31886, CG32982, tai, Mco1, numb, Gdi, Oatp30B, brwl, lncRNA:CR43621, pelo, HMS-Beagle{}333, SoYb, CG31875, CG5727, Pten, Cnot4, TTLL4A, CG14915, CG43725, lncRNA:CR45725, lncRNA:CR44585,
lncRNA:CR44591, Pex19, lncRNA:CR44594, nub, CG15480, CG16813, CG16815, Mabi, asRNA:CR45330, asRNA:CR46479, BS{}358, CG9254, PolG2, Polr2C, GatC, bgm, tRNA:Pro-AGG-1-1, lncRNA:CR45303, ZnT35C, esg, CycE, PRL-1, CG46309, 1360{}389, CG5888,
qua, asRNA:CR45715, lncRNA:CR45919, grnd, IFT46, MESR3, lncRNA:CR44769, lncRNA:CR43804, CG10561, Polr1D, drl, lncRNA:CR45258, RanGAP, Hs2st, spi, Lar, CG46244, scw, sick, snRNA:U4:38AB, mir-1, FBtr0304488_df_nrg, FBtr0472701_df_nrg, CG42238, Dap160,
mir-9374, FBtr0445490_df_nrg, 1360{}4177, INE-1{}4195, CG2201, INE-1{}2257, FB{}4834, Ac3, INE-1{}4909, tsh, INE-1{}5547, G5{}2012, CG42748, dunk, lncRNA:CR44126, lncRNA:CR44127, I{}5736, INE-1{}5796, Pngl, SCAP, EcR, CG15233, so, wech, HMS-Beagle{}3102,
CG2915, lncRNA:CR45267, lncRNA:CR44281, Acsl, gcl, snoRNA:gcl-a, asRNA:CR45132, roo{}1670, CG1888, CG12133, 14-3-3zeta, Hdc, CG11825, RanBPM, whd, lola, lncRNA:CR46409, shn, CG9084, Syx6, CG9067, Vhl, tou, Mgtor, Dyb,
CG8768, lncRNA:CR45266, lncRNA:CR46336, Psc, lncRNA:CR44339, seq, CG17724, Kdm4B, CG4676, lncRNA:CR44206, mars, link, tei, CG6329, shot, lncRNA:CR45277, Tirant{}833, SRPK, CG42662, CG46433, sli, clu, tRNA:Glu-TTC-1-1, tRNA:Glu-CTC-1-1, tRNA:Glu-TTC-1-2,
CG3687, Sema2b, Cdk4, mir-8, FBtr0304405_df_nrg, FBtr0472709_df_nrg, snoRNA:U3:54Aa, CG10939, Sema1b, CG6424, CG46315, Ubc10, CG5033, stau, CG14502, sbb, Pepck2, Pepck1, CG45087, CG11018, mir-3, mir-309, mir-286, lncRNA:CR44504, FBtr0304195_df_nrg,
FBtr0304224_df_nrg, FBtr0304445_df_nrg, FBtr0472704_df_nrg, FBtr0472736_df_nrg, FBtr0472751_df_nrg, CG44569, CG13427, qsm, mir-311, mir-310, mir-312, FBtr0304312_df_nrg, FBtr0304419_df_nrg, FBtr0304467_df_nrg, FBtr0472752_df_nrg, FBtr0472753_df_nrg, FBtr0472754_df_nrg, sktl, otp, hbn, ktub, MFS16, Ip6k, Gp150, lncRNA:CR44764,
lncRNA:CR45153, retn, Mtpbeta, CG2812, Sox14, yki, Gpat4, CG44812, Nurf-38, Fcp1, CG3511, zip, lov, INE-1{}3365, INE-1{}3396, INE-1{}3457, Pdk1, lncRNA:CR45805, miple2, fwd, Ptpmeg, ebd1, emc, nerfin-1, Psf1,
Sac1, Hmbs, CG2211, ru, CG13917, CG13921, Svil, CG2162, promL, ND-30, hob, nSMase, ZnT63C, Eip63E, dar1, dib, nab, mas, Cip4, TP53INP, CG11357, CG42540, CG18418, CG15876, CG13711,
sif, CG46320, lncRNA:CR45439, Tnpo, SP1173, mrva, akirin, smid, CG7546, pbl, lncRNA:CR43974, CG6983, CG32026, Galk, Doc3, eIF4E1, CG44838, FBtr0304227_df_nrg, lncRNA:CR46006, mir-276a, FBtr0304432_df_nrg, FBtr0304433_df_nrg, CG32066, tna, Ufd1,
NaPi-III, scyl, lncRNA:CR44723, Sugb, lncRNA:CR43887, Dph1, CycA, Lmx1a, ArfGAP1, caup, mirr, Atg1, caps, CG10222, flr, CG43184, Rgl, D, INE-1{}3275, CG13465, BobA, lncRNA:CR45978, Tom, lncRNA:marge, lncRNA:CR43247,
Z600, DCP2, Pka-C3, lncRNA:CR43950, lncRNA:CR45998, CG42538, lncRNA:CR43951, Taf4, Dab, lncRNA:CR45688, CycT, ais, lncRNA:CR43306, CG7271, term, Doc{}1041, CG6885, lncRNA:CR44676, lncRNA:CR45916, Kap-alpha1, CG14104, polo, ZnT77C, BNIP3, CSN3,
CG11456, skd, Ac78C, ebd2, Neu2, CG7611, Mkrn1, olf413, Csp, mael, l(3)04053, CG7369, asRNA:CR43426, Mes2, mir-9388, FBtr0445496_df_nrg, FBtr0445497_df_nrg, CG32457, INE-1{}3695, H{}3861, Quasimodo{}3869, INE-1{}3771, Stalker4{}3933, CG40228, CG12581,
asRNA:CR43629, looper1{}1679, 1360{}4309, lncRNA:CR44317, lncRNA:CR45673, tacc, corto, CG33293, CG2926, PolZ2, kra, snoRNA:Me28S-U2134a, snoRNA:Me28S-U2134b, MTA1-like, cas, Osi3, lab, zen, Ama, lncRNA:CR45593, Dfd, lncRNA:CR45915, lncRNA:CR42651, lncRNA:CR45900, lncRNA:CR44931,
lncRNA:CR44933, Alh, HB{}1242, INE-1{}1794, grn, ato, Dhod, Sys1, tRNA:Tyr-GTA-1-8, CG8036, CG44227, hb, lncRNA:CR43130, pyd, drn, phu, RnpS1, CG8312, Nepl12, Dhc1, Tti1, Glut4EF, Best1, CG12420, Rfx,
hth, CG4570, lncRNA:CR31386, dpr5, l(3)neo38, lncRNA:CR45595, sad, CG44038, CG10035, GstD11, Desat1, lncRNA:CR46351, CG8773, GILT1, sqd, B52, kmr, ems, sisRNA:CR46363, su(Hw), put, His4r, l(3)L1231, btsz, CG42542,
mir-13b-1, mir-2c, mir-13a, FBtr0304170_df_nrg, FBtr0304297_df_nrg, FBtr0304397_df_nrg, FBtr0472713_df_nrg, FBtr0472714_df_nrg, FBtr0472761_df_nrg, alpha-Man-IIb, asRNA:CR46470, Rbf2, CG32856, CG42342, Ubx, lncRNA:bxd, lncRNA:CR45750, abd-A, lncRNA:iab8, lncRNA:CR43617, lncRNA:CR46267, Abd-B, gypsy4{}5740, kuk, Hmx,
htl, bard, Wdr37, FBgn0264816, Scsalpha2, Dys, mira, PIG-L, psidin, Stat92E, CG15696, RpS30, Cortactin, lncRNA:Hsromega, tin, lncRNA:CR44033, lncRNA:CR44034, CG18596, klg, snRNA:U6:96Aa, tld, danr, lncRNA:CR46098, jigr1, E(spl)m2-BFM,
E(spl)m7-HLH, E(spl)m8-HLH, asRNA:CR46452, beat-VI, lncRNA:CR43126, rdog, stg, CG7920, tRNA:Leu-TAG-1-1, bnk, lncRNA:CR45565, lncRNA:CR45052, ttk, eEF1alpha2, CG1910, nero, heph, INE-1{}5340, mav, mir-954, INE-1{}1916, FBtr0304451_df_nrg, FBtr0472762_df_nrg, INE-1{}2897, Burdock{}4045,
CG42376, sc, l(1)sc, elav, lncRNA:enrr, vnd, Hmt4-20, INE-1{}5264, sdk, CG5273, mir-2496, lncRNA:CR45478, FBtr0304439_df_nrg, FBtr0304440_df_nrg, moody, CG2924, lncRNA:CR45480, CG14050, roo{}25, gt, HIP-R, ec, CG2930, yin, bi,
cv, PGAP1, CG33080, GAA1, G5A{}3054, mof, CG14442, pod1, ogre, Inx2, CG14427, nullo, lncRNA:CR46494, fz4, CG1677, CG2059, Nek2, sn, Trxr1, sni, lawc, Miga, Trf4-1, CG12065, Caf1-180,
Moe, mei-P26, mgl, LPCAT, Ypel, alpha-Man-Ia, CG2889, nocte, spri, Myo10A, Drak, lncRNA:CR44556, Amun, Lsm12a, CkIalpha, Tis11, lncRNA:CR44619, fne, HDAC4, CtsB, Top1, lncRNA:CR43132, lncRNA:CR45523, CG8952, RhoGAPp190,
raskol, CG12986, CG6398, lncRNA:CR44691, upd2, S6KL, bnb, htk, CG43759, rictor, out, zld, amn, CG1504, CG1324, lncRNA:CR45059

Transcription factor: Kr (Kruppel)
